Set: GOBP_PANCREATIC_JUICE_SECRETION
Species: Homo sapiens
Database: MSigDB 2026.2.Hs, GO biological process
Description: pancreatic juice secretion
Exact source: GO:0030157

Members (8):
STK39, WNK3, AQP1, COPA, AQP5, SCT, CEL, NR1H3
